Gene set: PE(24:0/P-16:0)
Species: Homo sapiens
Database: Harmonizome dataset HMDB Metabolites of Enzymes
Link: http://www.hmdb.ca/metabolites/HMDB09741
Set type: metabolite
Association: protein-metabolite associations by manual literature curation
Measurement: association by literature curation

Genes (42):
ABHD4 ATP10A ATP10B ATP10D ATP11A ATP11B ATP11C ATP8A1 ATP8A2 ATP8B1 ATP8B2 ATP8B3 ATP8B4 ATP9A CEPT1 NAPEPLD PEBP1 PEBP4 PEMT PISD PLA2G10 PLA2G12B PLA2G1B PLA2G2D PLA2G2E
PLA2G2F PLA2G3 PLA2G4A PLA2G4B PLA2G5 PLA2G6 PLD1 PLD2 PLD3 PLD4 PLSCR1 PLSCR2 PLSCR3 PLSCR4 PLSCR5 PLTP SELENOI
